# CAMKV family (CAMKV)

Organism: Homo sapiens
Source: HGNC gene groups

References: PMID:27796283.

Members (1):
- CAMKV (CaM kinase like vesicle associated)

Identifier: HGNC group 3550
Parent terms: subgroup of CAMK kinase families
